Organism: Homo sapiens
Source: Rat Genome Database disease ontology annotations
Evidence codes: EXP inferred from experiment; IEP expression pattern; ISO sequence orthology

Genes annotated directly (9):
- CDKN2A (cyclin dependent kinase inhibitor 2A): EXP from CTD PMID:25240281
- EED (embryonic ectoderm development): EXP from CTD PMID:25240281
- FOXR2 (forkhead box R2): EXP from CTD PMID:23685747
- HGF (hepatocyte growth factor): IEP PMID:9308731
- MET (MET proto-oncogene, receptor tyrosine kinase): disease progression, IEP PMID:9308731
- NF1 (neurofibromin 1): EXP from CTD PMID:20176786
- PTEN (phosphatase and tensin homolog): disease progression, ISO PMID:22700876
- SUZ12 (SUZ12 polycomb repressive complex 2 subunit): EXP from CTD PMID:25240281
- TP53 (tumor protein p53): ISO from CTD PMID:20176786

Further genes annotated to more specific terms (48):
- ARID1B (AT-rich interaction domain 1B)
- ARTN (artemin)
- ATAD5 (ATPase family AAA domain containing 5)
- AXL (AXL receptor tyrosine kinase)
- BDNF (brain derived neurotrophic factor)
- BGLAP (bone gamma-carboxyglutamate protein)
- BRIP1 (BRCA1 interacting DNA helicase 1)
- BRPF1 (bromodomain and PHD finger containing 1)
- CAV1 (caveolin 1)
- CBL (Cbl proto-oncogene)
- CDKN1A (cyclin dependent kinase inhibitor 1A)
- CTNNB1 (catenin beta 1)
- CYP2E1 (cytochrome P450 family 2 subfamily E member 1)
- DCAF8 (DDB1 and CUL4 associated factor 8)
- ERCC2 (ERCC excision repair 2, TFIIH core complex helicase subunit)
- EXT1 (exostosin glycosyltransferase 1)
- FGFR1 (fibroblast growth factor receptor 1)
- GABBR1 (gamma-aminobutyric acid type B receptor subunit 1)
- GDNF (glial cell derived neurotrophic factor)
- IGF1 (insulin like growth factor 1)
- IGFBP3 (insulin like growth factor binding protein 3)
- KDM4B (lysine demethylase 4B)
- KDM6B (lysine demethylase 6B)
- KDR (kinase insert domain receptor)
- KIT (KIT proto-oncogene, receptor tyrosine kinase)
- LOC111811965
- LRSAM1 (leucine rich repeat and sterile alpha motif containing 1)
- LZTR1 (leucine zipper like post translational regulator 1)
- MAP2K2 (mitogen-activated protein kinase kinase 2)
- MXI1 (MAX interactor 1, dimerization protein)
- NF2 (NF2, moesin-ezrin-radixin like (MERLIN) tumor suppressor)
- NOTCH1 (notch receptor 1)
- NRAS (NRAS proto-oncogene, GTPase)
- PECAM1 (platelet and endothelial cell adhesion molecule 1)
- POT1 (protection of telomeres 1)
- PTPN11 (protein tyrosine phosphatase non-receptor type 11)
- RNF135 (ring finger protein 135)
- RORA (RAR related orphan receptor A)
- SERPINE1 (serpin family E member 1)
- SIX1 (SIX homeobox 1)
- SLC19A3 (solute carrier family 19 member 3)
- SMARCB1 (SWI/SNF related BAF chromatin remodeling complex subunit B1)
- SMARCE1 (SWI/SNF related BAF chromatin remodeling complex subunit E1)
- SNCA (synuclein alpha)
- SPRED1 (sprouty related EVH1 domain containing 1)
- TLK2 (tousled like kinase 2)
- VEGFA (vascular endothelial growth factor A)
- WT1 (WT1 transcription factor)

Disease: Nerve Sheath Neoplasms
Neoplasms which arise from nerve sheaths formed by SCHWANN CELLS in the PERIPHERAL NERVOUS SYSTEM or by OLIGODENDROCYTES in the CENTRAL NERVOUS SYSTEM. Malignant peripheral nerve sheath tumors, NEUROFIBROMA, and NEURILEMMOMA are relatively common tumors in this category.
Identifier: DOID:9004217
Synonyms: nerve sheath neoplasm; nerve sheath tumor; nerve sheath tumors; peripheral nerve sheath neoplasm; peripheral nerve sheath tumors; tumors of the nerve sheath
Parent terms: is a peripheral nervous system neoplasm; is a Nerve Tissue Neoplasms
Child terms with annotated genes: neuroma (33); peripheral nerve sheath neoplasm (35)
